Organism: Homo sapiens
Source: Probes & Drugs

Targets (7):
- SLCO1B1 (solute carrier organic anion transporter family member 1B1): cellular pActivity 5.52
- SLCO1B3 (solute carrier organic anion transporter family member 1B3): cellular pActivity 5.32
- UCHL1 (ubiquitin C-terminal hydrolase L1): biochemical pActivity 5.27
- UCHL3 (ubiquitin C-terminal hydrolase L3): biochemical pActivity 4.81
- UCHL5 (ubiquitin C-terminal hydrolase L5): biochemical pActivity 4.44
- USP15 (ubiquitin specific peptidase 15): biochemical pActivity 4.95
- USP2 (ubiquitin specific peptidase 2): biochemical pActivity 4.74

Compound: ACETYL ISOGAMBOGIC ACID
